microRNA set: COQ2
Species: Homo sapiens
Database: miEAA, miRTarBase mature

microRNAs (3):
hsa-miR-93-5p, hsa-miR-99a-5p, hsa-miR-26b-5p
